Organism: Bos taurus
Source: Gene Ontology annotations
Aspect: biological process
Evidence codes: IBA biological aspect of ancestor; IEA electronic annotation; IMP mutant phenotype; ISS sequence or structural similarity

Genes annotated directly (9):
- DNAAF10: involved in, ISS
- TTC12 (tetratricopeptide repeat domain 12): involved in, IBA; IEA
- DRC1 (dynein regulatory complex subunit 1): involved in, IMP PMID:23354437; IEA; IBA
- DNAAF2: involved in, IEA; ISS; IBA
- DRC2 (dynein regulatory complex subunit 2): involved in, IEA; IBA
- DNAAF3: involved in, IEA; IBA; ISS
- CCDC39 (coiled-coil domain 39 molecular ruler complex subunit): involved in, ISS
- DNAAF11: involved in, ISS; IEA
- DAW1: involved in, IEA; IBA

Genes annotated directly: involved in, IEA (5):
- DNAAF1
- CCDC40 (coiled-coil domain 40 molecular ruler complex subunit)
- DNAAF19
- DNAI4
- DNAAF6

Further genes annotated to more specific terms (18):
CCDC63, CLXN, DNAAF4, DNAAF5, DNAAF8, DNAH12, DNAH2, DNAH3, DNAH7, DNAI1, DNAI2, DNAL1, LRRC61, ODAD1, ODAD2, ODAD3, ODAD4, ZMYND10

GO term: axonemal dynein complex assembly
The aggregation, arrangement and bonding together of a set of components to form an axonemal dynein complex, a dynein complex found in eukaryotic cilia and flagella, in which the motor domain heads interact with adjacent microtubules to generate a sliding force which is converted to a bending motion.
Identifier: GO:0070286
Synonyms: dynein arm assembly
Parent terms: is a protein-containing complex assembly; part of axoneme assembly
Child terms with annotated genes: outer dynein arm assembly (18); inner dynein arm assembly (12)
